# embryonic epidermis

Organism: Drosophila melanogaster
Source: Alliance of Genome Resources curated wild-type expression
Further genes annotated only to more specific terms: 1115

Epidermis of the embryo.

Genes expressed here (81):
- fred (friend of echinoid): (dorsal closure stage, RNA in situ) PMID:12679104; (embryonic stage 13, RNA in situ) PMID:12679104; 5 more
- ed (echinoid): (embryonic stage 12, immunohistochemistry) PMID:21263031; (embryonic stage 14, immunohistochemistry) PMID:21263031; 9 more
- Lrt (Leucine-rich tendon-specific protein): (embryonic stage 13, RNA in situ) PMID:19793885; (embryonic stage 12, RNA in situ) PMID:19793885
- Cul5 (Cullin 5): (embryonic stage 13, RNA in situ) PMID:15712282
- mir-2b-2 (mir-2b-2 stem loop): (embryonic stage 9, RNA in situ) PMID:16330759; (embryonic stage 11, RNA in situ) PMID:16330759; 3 more
- Tsp (Thrombospondin): (embryonic stage 13, RNA in situ) PMID:17482800
- Rab11 (Rab11): (embryonic stage 12, immunohistochemistry) PMID:19039786; (embryonic stage 14, immunohistochemistry) PMID:19039786; 3 more
- Pcyt1 (Phosphocholine cytidylyltransferase 1): (embryonic stage 12, RNA in situ) PMID:21041443; (embryonic stage 14, RNA in situ) PMID:21041443; 3 more
- dap (dacapo): (embryonic cycle 16, immunohistochemistry) PMID:11025208; (embryonic cycle 16, RNA in situ) PMID:11025208; 1 more
- zetaCOP (Coat Protein (coatomer) zeta): (embryonic stage 11, RNA in situ) PMID:21041443; (embryonic stage 12, RNA in situ) PMID:21041443; 5 more
- hbs (hibris): (embryonic stage 12, immunohistochemistry) PMID:11684662; (embryonic stage 13, immunohistochemistry) PMID:11684662
- Mcr (Macroglobulin complement-related): (embryonic stage 14, RNA in situ) PMID:24496626; (embryonic stage 16, immunohistochemistry) PMID:24496626; 14 more
- Imp (IGF-II mRNA-binding protein): (embryonic stage 11, RNA in situ) PMID:10940634
- p24-1 (p24-related-1): (embryonic stage 16, RNA in situ) PMID:21041443; (embryonic stage 11, RNA in situ) PMID:21041443; 5 more
- Amph (Amphiphysin): (embryonic stage 16, RNA in situ) PMID:10607911; (embryonic stage 16, immunohistochemistry) PMID:11748137
- cbt (cabut): (embryonic stage 13, immunohistochemistry) PMID:21109026; (embryonic stage 12, immunohistochemistry) PMID:21109026; 1 more
- aop (anterior open): (embryonic stage 12, immunohistochemistry) PMID:10079364; (embryonic stage 11, immunohistochemistry) PMID:10079364; 1 more
- mir-2a-1 (mir-2a-1 stem loop): (embryonic stage 8, RNA in situ) PMID:16330759; (embryonic stage 11, RNA in situ) PMID:16330759; 3 more
- dally (division abnormally delayed): (embryonic stage 9, RNA in situ) PMID:10421371
- crb (crumbs): (embryonic stage 12, immunohistochemistry) PMID:18177979; (embryonic stage 14, immunohistochemistry) PMID:18177979; 3 more
- spen (split ends): (embryonic stage 11, immunohistochemistry) PMID:10556062; (embryonic stage 14, immunohistochemistry) PMID:10556062; 5 more
- hts (hu li tai shao): (embryonic stage, immunohistochemistry) PMID:8913030
- Gnpnat (Glucosamine-phosphate N-acetyltransferase): (embryonic stage 11, RNA in situ) PMID:21041443; (embryonic stage 12, RNA in situ) PMID:21041443; 3 more
- dib (disembodied): (extended germ band stage, RNA in situ) PMID:10976044
- schlank (schlank): (embryonic stage 15, immunohistochemistry) PMID:21907829; (embryonic stage 14, immunohistochemistry) PMID:21907829; 6 more
- pasi1 (pasiflora 1): (embryonic stage 16, RNA in situ) PMID:26329602; (embryonic stage 14, RNA in situ) PMID:26329602; 1 more
- Ubx (Ultrabithorax): (embryonic stage 15, in situ reporter) PMID:1979031; (embryonic stage 11, in situ reporter) PMID:1979031
- Dg (Dystroglycan): (embryonic stage 11, immunohistochemistry) PMID:18820475; (embryonic stage, RNA in situ) PMID:15161095
- ball (ballchen): (embryonic stage 8, immunohistochemistry) PMID:25190057; (embryonic stage 7, immunohistochemistry) PMID:25190057; 5 more
- ab (abrupt): (embryonic stage 14, in situ reporter) PMID:8365569; (embryonic stage 11, in situ reporter) PMID:8365569; 6 more
- Ntan1 (N-terminal amidohydrolase 1): (embryonic stage 16, immunohistochemistry) PMID:30002129
- lola (longitudinals lacking): (embryonic stage 16, RNA in situ) PMID:12897787
- SrpRalpha (Signal recognition particle receptor alpha): (embryonic stage 14, RNA in situ) PMID:21041443; (embryonic stage 12, RNA in situ) PMID:21041443; 5 more
- mir-2a-2 (mir-2a-2 stem loop): (embryonic stage 9, RNA in situ) PMID:16330759; (early extended germ band stage, RNA in situ) PMID:16330759; 3 more
- bsk (basket): (embryonic stage, northern) PMID:8946915
- Gli (Gliotactin): (embryonic stage 13, immunohistochemistry) PMID:12782681; (embryonic stage 11, immunohistochemistry) PMID:12782681; 3 more
- p120ctn (p120 catenin): (embryonic stage 10, immunohistochemistry) PMID:12551951; (embryonic stage 13, immunohistochemistry) PMID:12551951; 8 more
- Mad (Mothers against dpp): (embryonic stage 12, immunohistochemistry) PMID:17950580; (embryonic stage 13, immunohistochemistry) PMID:17950580; 2 more
- robo2 (roundabout 2): (embryonic stage 12, immunohistochemistry) PMID:15147761; (embryonic stage 11, immunohistochemistry) PMID:15147761; 2 more
- Cyp301a1 (Cytochrome P450 301a1): (embryonic stage 16, RNA in situ) PMID:19289821; (embryonic stage 13, RNA in situ) PMID:19289821; 2 more
- Taf10b (TBP-associated factor 10b): (embryonic stage 11, immunohistochemistry) PMID:10669741; (late extended germ band stage, immunohistochemistry) PMID:10669741; 3 more
- Dyb (Dystrobrevin): (embryonic stage, RNA in situ) PMID:15161095
- uif (uninflatable): (embryonic stage, immunohistochemistry) PMID:19818339; (embryonic stage, RNA in situ) PMID:19818339
- shd (shade): (embryonic stage 12, RNA in situ) PMID:19289821; (embryonic stage 11, RNA in situ) PMID:19289821; 5 more
- Pdp1 (PAR-domain protein 1): (embryonic stage 15, RNA in situ) PMID:9409684
- stg (string): (embryonic stage 12, RNA in situ) PMID:10101114; (embryonic stage 14, in situ reporter) PMID:10101114; 4 more
- ich (ichor): (embryonic stage 13, in situ reporter) PMID:29309404; (embryonic stage 10, in situ reporter) PMID:29309404; 5 more
- crok (crooked): (embryonic stage 14, immunohistochemistry) PMID:20570942; (embryonic stage 12, RNA in situ) PMID:20570942; 6 more
- CecA1 (Cecropin A1): (embryonic stage 17, in situ reporter) PMID:11274409
- N (Notch): (embryonic stage 15, transcript expression) PMID:3123218
- Taf10 (TBP-associated factor 10): (embryonic stage 13, immunohistochemistry) PMID:10669741; (late extended germ band stage, immunohistochemistry) PMID:10669741; 3 more
- robo1 (roundabout 1): (embryonic stage 12, immunohistochemistry) PMID:15147761; (embryonic stage 13, immunohistochemistry) PMID:15147761; 2 more
- veli (veli): (embryonic stage 11, immunohistochemistry) PMID:18177979; (embryonic stage 14, immunohistochemistry) PMID:18177979; 3 more
- Spase25 (Spase 25-subunit): (embryonic stage 15, RNA in situ) PMID:21041443; (embryonic stage 16, RNA in situ) PMID:21041443; 5 more
- Chc (Clathrin heavy chain): (embryonic stage 16, immunohistochemistry); (embryonic stage 15, immunohistochemistry); 1 more
- Dys (Dystrophin): (embryonic stage, RNA in situ) PMID:15161095
- lin (lines): (embryonic stage, RNA in situ) PMID:10837029
- SoxN (SoxNeuro): (embryonic stage 12, immunohistochemistry) PMID:17611224; (embryonic stage 10, immunohistochemistry) PMID:17611224; 2 more
- caup (caupolican): (embryonic stage 12, RNA in situ) PMID:8620542; (embryonic stage 13, RNA in situ) PMID:8620542; 6 more
- Sema5c (Semaphorin 5c): (embryonic stage 12, RNA in situ) PMID:11458392
- shg (shotgun): (embryonic stage, RNA in situ) PMID:8598295
- RhoGEF3 (Rho guanine nucleotide exchange factor 3): (embryonic stage 12, RNA in situ) PMID:11455443; (embryonic stage 11, RNA in situ) PMID:11455443
- trio (trio): (embryonic stage 13, RNA in situ) PMID:10798395
- knk (knickkopf): (embryonic stage 15, RNA in situ) PMID:16339194; (embryonic stage 16, RNA in situ) PMID:16339194; 1 more
- Cyp18a1 (Cytochrome P450 18a1): (embryonic stage 15, RNA in situ) PMID:19289821; (embryonic stage 16, RNA in situ) PMID:19289821; 2 more
- Scgalpha (Sarcoglycan alpha): (embryonic stage, RNA in situ) PMID:15161095
- slbo (slow border cells): (embryonic stage 17, RNA in situ) PMID:1459454
- so (sine oculis): (embryonic stage 11, RNA in situ) PMID:10751176; (embryonic stage 14, RNA in situ) PMID:10751176; 5 more
- ara (araucan): (embryonic stage 15, RNA in situ) PMID:8620542; (embryonic stage 13, RNA in situ) PMID:8620542; 6 more
- fend (forked end): (embryonic stage 14, RNA in situ) PMID:11984842; (embryonic stage 13, RNA in situ) PMID:11984842; 1 more
- Sec61beta (Sec61 beta subunit): (dorsal closure stage, RNA in situ) PMID:21041443; (embryonic stage 14, RNA in situ) PMID:21041443; 5 more
- Apc2 (Adenomatous polyposis coli 2): (embryonic stage, immunohistochemistry) PMID:10491393
- pasi2 (pasiflora 2): (embryonic stage 16, RNA in situ) PMID:26329602; (embryonic stage 14, RNA in situ) PMID:26329602; 1 more
- Shark (SH2 ankyrin repeat kinase): (embryonic stage 13, RNA in situ) PMID:10716948; (embryonic stage 14, RNA in situ) PMID:10716948; 2 more
- lgs (legless): (embryonic stage, immunohistochemistry) PMID:15043810
- Hr3 (Hormone receptor 3): (embryonic stage 16, immunohistochemistry) PMID:9165123; (embryonic stage 15, immunohistochemistry) PMID:9165123; 1 more
- abd-A (abdominal A): (embryonic stage 11, in situ reporter) PMID:1979031; (embryonic stage 15, in situ reporter) PMID:1979031
- Mnt (Mnt): (dorsal closure stage, immunohistochemistry) PMID:16055719; (embryonic stage 11, immunohistochemistry) PMID:16055719; 5 more
- arm (armadillo): (embryonic stage, immunohistochemistry) PMID:15043810
- CrebA (Cyclic-AMP response element binding protein A): (embryonic stage 13, immunohistochemistry) PMID:21041443; (embryonic stage 11, immunohistochemistry) PMID:21041443; 5 more
- primo-2 (primo-2): (embryonic stage, northern) PMID:10675607

Identifier: FBbt:00005397
Parent terms: is a epidermis; part of presumptive embryonic/larval integumentary system
Child terms with annotated genes: embryonic head epidermis (524); embryonic dorsal epidermis (738); embryonic ventral epidermis (887)
